PMC4714843 F7
Homo sapiens, Enrichr library PFOCR Pathways 2023

Study: PMC4714843
Set type: genes read from a pathway figure of a published paper
Resource: https://pfocr.wikipathways.org/

Genes (21):
- AGT (angiotensinogen)
- BMP7 (bone morphogenetic protein 7)
- CCL11 (C-C motif chemokine ligand 11)
- CXCL1 (C-X-C motif chemokine ligand 1)
- CXCL2 (C-X-C motif chemokine ligand 2)
- DUSP1 (dual specificity phosphatase 1)
- EGR1 (early growth response 1)
- FOS (Fos proto-oncogene, AP-1 transcription factor subunit)
- FOSB (FosB proto-oncogene, AP-1 transcription factor subunit)
- ID1 (inhibitor of DNA binding 1)
- ID3 (inhibitor of DNA binding 3)
- IL13 (interleukin 13)
- IL5 (interleukin 5)
- IL6 (interleukin 6)
- JUNB (JunB proto-oncogene, AP-1 transcription factor subunit)
- LIF (LIF interleukin 6 family cytokine)
- SMAD3 (SMAD family member 3)
- SMAD6 (SMAD family member 6)
- SMAD7 (SMAD family member 7)
- SPRY2 (sprouty RTK signaling antagonist 2)
- SPRY4 (sprouty RTK signaling antagonist 4)
